Organism: Homo sapiens
Source: ChEA3, ARCHS4 co-expression library
Content: the 300 genes whose expression follows the factor's most closely across public RNA-seq samples

Co-expressed genes (300):
MTND4P9, ZNF763, SRSF6, ZNF700, SATB2, OR7E97P, ZFAND6, NHSL1, GUCY1B2, NCBP2, FAM124B, SRSF3, CSNK1A1, TBL1XR1, RPEP1, PER2, OCLN, TRMT11, KLHL8, PPP1CB, ARRDC3, MORF4L1, SAR1A, NDUFA5P11, MORF4L2,
ARID2, SRP9, EFCAB7, FAM234B, CHP1, DHRS7, NF1, ENPP7P10, AEBP2, MAPK1IP1L, RBBP4P2, ZNF662, TSPAN6, NUDT19, CACUL1, STMN1, TRIM59, MMS22L, ZNF124, TXLNA, BARD1, PSMB3, TAL2, MINK1, ZNF300,
TRMT9B, LIN7C, ZNF426, ANGPTL5, RPS20P33, MIER1, TFAP2C, CIC, GNB1, TTC3P1, TOB1, CRB3, CLHC1, EIF4E, CTTN, PSMB5, ATXN7L3, ZNF271P, PDS5B, CNOT9, TMEM259, TLN1, LCLAT1, MARCKS, ZNF596,
ZNF22, PLEKHA5, PPP1R9B, TOR1AIP2, CYCSP19, ZC3H7B, PPA2, RO60, MRPL42, LRRTM1, VTA1, CLP1, MRPL50, TLE5, TMEM33, ZNF419, ZNF286A, CCNJP2, SYMPK, RBBP9, SNRNP70, TRA2A, ETNK1, POLR2K, BAG6,
GTF2A2, PTBP2, IMMP1L, MAK, GNAI2, BAG4, SZRD1, PRRC2A, PBX2, TLK1, ZMIZ2, PHACTR2, TRBV24OR9-2, UBE2V2, SBF1, CALM2, CAPZA1, TPTE2, PRDX3, SYNJ2BP, PARD6B, DNM2, ZNF761, MRPL45, PNPLA6,
NUCB1, BTBD2, SKP1, ZNG1A, NELFB, HNRNPUL1, U2AF2, RPL15, SLC68A2P, HNRNPL, LSM12, KDM5C, HSPD1P18, RWDD2A, SH3BP5L, TAOK2, PSMA3, PAIP1, CCNC, KPNA2, EIF1AD, MYO9B, PPP1R12C, NFE2L1, STRN4,
EIF4EP1, UBTF, NXNL2, UPF1, PPP6R1, EHBP1L1, PRKACA, INPPL1, DZIP3, PTCD3, SMARCE1, SUPT6H, SRRM2, MOGS, REXO1, RAB5C, THOC2, PKN1, PLEKHM2, PNPLA4, PRKCSH, PIP5K1C, DCLRE1C, NEURL4, WDTC1,
PGM3, RXYLT1, CSNK1G2, ANKRD20A19P, UBA6, TUFT1, GANAB, MRPL22, PRICKLE4, MLLT1, BRWD1, ZNF148, FAM76A, RANBP17, N4BP2L2, ZNF799, LNPK, RAPGEF1, ZNG1E, ZNF670, ZNF286B, TMEM14A, MYO6, LENG8, ESD,
ACIN1, UBE2G1, SART1, SRPRB, ABHD17A, EML3, ARHGDIA, SOX4, GNB2, SEC22B, FANCL, ZNF865, CLCN7, SETMAR, SDF4, FBRS, DEFB109D, SUGT1, MAP7D1, DAZAP1, LECT2, CLSTN1, RAB3D, PEX3, IAH1,
STAT6, KCTD6, SKA2, ABR, HNRNPUL2, MSANTD3-TMEFF1, NUP35, CLEC3A, MSN, TMED4, EIF2S1, XRRA1, ATN1, RAMAC, MYH9, ANKRD10, CHMP4B, PRR12, RPSAP33, SPDYA, PPP3R1, CLPTM1, SC5D, TSPYL1, MGP,
HIBCH, CALM3, HIRA, PACS1, RARS2, GRINA, CHD3, INTS1, ARL17B, DNAJC5, NFIA, MAP3K13, ANAPC2, SLC35G2, ELOVL6, PGGT1B, PAFAH1B2, SEPTIN9, NDE1P2, ANAPC13, ORC3, PPP1R18, SF3A2, LYSMD1, CSTF1,
NCOR2, ZDHHC8, LAMP1, ARF3, THOC1, CBR4, TBC1D32, MTFR2, NACC1, ATP6V0C, MAPK8IP3, ENAH, FAM151B, CEP76, MED7, PITPNM1, SF3A1, TMTC3, ANXA6, SUN2, RAB35, PTPA, ARAP1, MEIOC, DGKZ

Transcription factor: ZNF823 (zinc finger protein 823)
